Organism: Homo sapiens
Source: miEAA, GO Annotations indirect mature

microRNAs (320):
hsa-let-7e-5p, hsa-miR-1-3p, hsa-miR-101-3p, hsa-miR-1203, hsa-miR-1207-5p, hsa-miR-1225-3p, hsa-miR-1226-5p, hsa-miR-1227-3p, hsa-miR-1233-3p, hsa-miR-1233-5p, hsa-miR-1236-3p, hsa-miR-1237-3p, hsa-miR-1237-5p, hsa-miR-1238-3p, hsa-miR-124-3p, hsa-miR-124-5p, hsa-miR-1244, hsa-miR-1251-3p, hsa-miR-1252-5p, hsa-miR-125a-3p, hsa-miR-125b-5p, hsa-miR-1266-3p, hsa-miR-1273h-5p, hsa-miR-128-3p, hsa-miR-1286,
hsa-miR-129-5p, hsa-miR-1290, hsa-miR-1304-3p, hsa-miR-130b-5p, hsa-miR-132-3p, hsa-miR-1323, hsa-miR-138-5p, hsa-miR-142-3p, hsa-miR-145-5p, hsa-miR-1470, hsa-miR-147a, hsa-miR-148b-3p, hsa-miR-149-3p, hsa-miR-153-5p, hsa-miR-155-5p, hsa-miR-16-5p, hsa-miR-181a-5p, hsa-miR-1827, hsa-miR-18a-3p, hsa-miR-1908-5p, hsa-miR-190a-5p, hsa-miR-190b-5p, hsa-miR-1910-3p, hsa-miR-1915-5p, hsa-miR-193b-3p,
hsa-miR-194-3p, hsa-miR-194-5p, hsa-miR-199a-5p, hsa-miR-200c-3p, hsa-miR-200c-5p, hsa-miR-203a-3p, hsa-miR-204-5p, hsa-miR-208a-5p, hsa-miR-208b-5p, hsa-miR-20b-3p, hsa-miR-211-5p, hsa-miR-2114-5p, hsa-miR-2116-5p, hsa-miR-216a-3p, hsa-miR-216b-3p, hsa-miR-218-1-3p, hsa-miR-218-5p, hsa-miR-219b-3p, hsa-miR-22-5p, hsa-miR-223-5p, hsa-miR-224-5p, hsa-miR-2276-3p, hsa-miR-2276-5p, hsa-miR-23a-3p, hsa-miR-24-3p,
hsa-miR-2467-3p, hsa-miR-25-3p, hsa-miR-26b-5p, hsa-miR-27a-3p, hsa-miR-27b-3p, hsa-miR-27b-5p, hsa-miR-297, hsa-miR-302f, hsa-miR-3074-5p, hsa-miR-30a-5p, hsa-miR-30b-3p, hsa-miR-30c-1-3p, hsa-miR-30c-2-3p, hsa-miR-30c-5p, hsa-miR-31-3p, hsa-miR-3122, hsa-miR-3126-5p, hsa-miR-3157-5p, hsa-miR-3158-3p, hsa-miR-3178, hsa-miR-3180, hsa-miR-3180-3p, hsa-miR-3183, hsa-miR-3185, hsa-miR-3190-5p,
hsa-miR-3196, hsa-miR-32-3p, hsa-miR-328-5p, hsa-miR-331-3p, hsa-miR-335-5p, hsa-miR-338-3p, hsa-miR-33a-5p, hsa-miR-33b-5p, hsa-miR-342-5p, hsa-miR-34c-5p, hsa-miR-3612, hsa-miR-3667-3p, hsa-miR-367-5p, hsa-miR-3672, hsa-miR-3680-3p, hsa-miR-3681-3p, hsa-miR-3689a-3p, hsa-miR-3689b-3p, hsa-miR-3689c, hsa-miR-3691-5p, hsa-miR-371a-5p, hsa-miR-376b-5p, hsa-miR-376c-5p, hsa-miR-377-5p, hsa-miR-383-3p,
hsa-miR-3913-5p, hsa-miR-3918, hsa-miR-3934-5p, hsa-miR-411-5p, hsa-miR-412-3p, hsa-miR-421, hsa-miR-4252, hsa-miR-4253, hsa-miR-4257, hsa-miR-4273, hsa-miR-4284, hsa-miR-4287, hsa-miR-4297, hsa-miR-4307, hsa-miR-4433a-5p, hsa-miR-4433b-5p, hsa-miR-4436b-3p, hsa-miR-4446-3p, hsa-miR-4455, hsa-miR-4464, hsa-miR-4469, hsa-miR-4488, hsa-miR-4491, hsa-miR-450a-1-3p, hsa-miR-4510,
hsa-miR-4511, hsa-miR-4512, hsa-miR-4533, hsa-miR-455-3p, hsa-miR-4632-5p, hsa-miR-4635, hsa-miR-4646-3p, hsa-miR-4651, hsa-miR-4657, hsa-miR-4659a-3p, hsa-miR-4659b-3p, hsa-miR-4664-5p, hsa-miR-4667-3p, hsa-miR-4677-5p, hsa-miR-4685-3p, hsa-miR-4691-3p, hsa-miR-4691-5p, hsa-miR-4695-5p, hsa-miR-4697-5p, hsa-miR-4705, hsa-miR-4708-3p, hsa-miR-4713-5p, hsa-miR-4719, hsa-miR-4722-5p, hsa-miR-4723-3p,
hsa-miR-4728-5p, hsa-miR-4740-3p, hsa-miR-4747-5p, hsa-miR-4752, hsa-miR-4755-5p, hsa-miR-4761-5p, hsa-miR-4763-3p, hsa-miR-4767, hsa-miR-4768-3p, hsa-miR-4768-5p, hsa-miR-4772-3p, hsa-miR-4786-5p, hsa-miR-4795-3p, hsa-miR-487a-5p, hsa-miR-487b-5p, hsa-miR-5006-3p, hsa-miR-5010-3p, hsa-miR-506-3p, hsa-miR-5088-5p, hsa-miR-510-5p, hsa-miR-511-3p, hsa-miR-512-5p, hsa-miR-513b-5p, hsa-miR-5196-5p, hsa-miR-526b-5p,
hsa-miR-544a, hsa-miR-548s, hsa-miR-550b-2-5p, hsa-miR-5571-5p, hsa-miR-5581-5p, hsa-miR-5585-3p, hsa-miR-5588-3p, hsa-miR-564, hsa-miR-567, hsa-miR-5690, hsa-miR-570-3p, hsa-miR-574-5p, hsa-miR-578, hsa-miR-587, hsa-miR-603, hsa-miR-608, hsa-miR-6081, hsa-miR-6086, hsa-miR-6089, hsa-miR-6127, hsa-miR-6129, hsa-miR-6130, hsa-miR-6132, hsa-miR-6133, hsa-miR-615-3p,
hsa-miR-623, hsa-miR-629-3p, hsa-miR-637, hsa-miR-642a-5p, hsa-miR-6499-3p, hsa-miR-6499-5p, hsa-miR-650, hsa-miR-6511a-5p, hsa-miR-6513-5p, hsa-miR-6515-3p, hsa-miR-6516-5p, hsa-miR-659-3p, hsa-miR-663a, hsa-miR-665, hsa-miR-670-3p, hsa-miR-6720-3p, hsa-miR-6721-5p, hsa-miR-6731-5p, hsa-miR-6734-5p, hsa-miR-6735-5p, hsa-miR-6737-5p, hsa-miR-6739-3p, hsa-miR-6741-3p, hsa-miR-6742-5p, hsa-miR-6747-5p,
hsa-miR-6748-5p, hsa-miR-6749-3p, hsa-miR-6756-5p, hsa-miR-6766-5p, hsa-miR-6768-5p, hsa-miR-6769b-3p, hsa-miR-6778-5p, hsa-miR-6779-5p, hsa-miR-6780a-5p, hsa-miR-6781-5p, hsa-miR-6785-5p, hsa-miR-6787-5p, hsa-miR-6788-5p, hsa-miR-6792-3p, hsa-miR-6795-5p, hsa-miR-6799-5p, hsa-miR-6807-5p, hsa-miR-6809-3p, hsa-miR-6812-5p, hsa-miR-6816-5p, hsa-miR-6817-3p, hsa-miR-6818-5p, hsa-miR-6819-5p, hsa-miR-6832-3p, hsa-miR-6833-3p,
hsa-miR-6834-5p, hsa-miR-6836-5p, hsa-miR-6840-3p, hsa-miR-6845-3p, hsa-miR-6849-3p, hsa-miR-6862-5p, hsa-miR-6864-3p, hsa-miR-6867-3p, hsa-miR-6867-5p, hsa-miR-6873-3p, hsa-miR-6874-5p, hsa-miR-6875-3p, hsa-miR-6875-5p, hsa-miR-6878-5p, hsa-miR-6879-5p, hsa-miR-6883-5p, hsa-miR-6885-5p, hsa-miR-6887-5p, hsa-miR-6892-3p, hsa-miR-7-1-3p, hsa-miR-7106-5p, hsa-miR-7109-5p, hsa-miR-7110-3p, hsa-miR-7111-3p, hsa-miR-7113-3p,
hsa-miR-7152-5p, hsa-miR-7156-5p, hsa-miR-759, hsa-miR-764, hsa-miR-769-5p, hsa-miR-7843-5p, hsa-miR-7845-5p, hsa-miR-7977, hsa-miR-8055, hsa-miR-8056, hsa-miR-8068, hsa-miR-8085, hsa-miR-8485, hsa-miR-873-5p, hsa-miR-887-5p, hsa-miR-888-5p, hsa-miR-9-3p, hsa-miR-9-5p, hsa-miR-92a-2-5p, hsa-miR-92a-3p

microRNA set: calcium-dependent cell-cell adhesion via plasma membrane cell adhesion molecules (GO:0016339)
